MYH2
Homo sapiens, miEAA, miRTarBase mature

microRNAs (22):
hsa-miR-4771, hsa-miR-4747-5p, hsa-miR-4773, hsa-miR-1258, hsa-miR-3202, hsa-miR-92a-3p, hsa-miR-3162-5p, hsa-miR-873-5p, hsa-miR-23a-3p, hsa-miR-576-3p, hsa-miR-3166, hsa-miR-6822-5p, hsa-miR-1273h-3p, hsa-miR-3175, hsa-miR-5196-5p, hsa-miR-6750-5p, hsa-miR-494-3p, hsa-miR-3944-5p, hsa-miR-9500, hsa-miR-5584-5p, hsa-miR-3179, hsa-miR-143-5p
